Organism: Homo sapiens
Source: miEAA, miRBase Seed family mature

microRNAs (1):
hsa-miR-4283

microRNA set: GGGGCUC
